# NALM1

Organism: Homo sapiens
Source: Harmonizome dataset CCLE Cell Line Gene CNV Profiles
Set type: cell line
Association: gene-cell line associations by copy number variation of gene across cell lines
Measurement: copy number variation by microarray

disease: leukemia, chronic myeloid (Cell Line Ontology, CLO_0007937)

High copy number (9):
CA5A SNX25 NKAP AKAP14 DUBR AGAP6 OR4F5 FAM138A SULT1A1

Low copy number (562):
PCLO, DNMBP-AS1, NUMA1, RRAGB, DNMBP, CDCP2, HMGCLL1, PCDHB9, PCDHB10, ISL2, GRIK1-AS2, SMARCAL1, YAE1, LOC646999, RALA, LINC00265, INHBA, FBXW8, ATPAF1, MKNK1, MOB3C, TEX38, EFCAB14-AS1, CYP4Z2P, CYP4B1,
CYP4A11, PDZK1IP1, CYP4Z1, TAL1, FOXD2, FOXD2-AS1, FOXE3, CMPK1, EGFR-AS1, SEC61G, GRIK1, SKINT1L, MPLKIP, INHBA-AS1, CDC14C, EFCAB14, LINC00853, CYP4A22, SNORA22, CCT6A2P, GUSB, VKORC1L1, LINC01446, POM121L12, HPVC1,
C7orf25, MRPL32, PSMA2, MRPS24, LOC100506895, MIR3943, BLVRA, RASA4CP, SPDYE1, LINC00957, UBE2D4, POLR2J4, OGDH, MIR4649, AEBP1, POLD2, DBNL, PGAM2, GCK, POLM, MYL7, YKT6, DDX56, TMED4, PPIA,
MIR4657, H2AZ2, NUDCD3, CAMK2B, LOC493754, HGF, GNAT3, GNAI1, URGCP, URGCP-MRPS24, VSTM2A-OT1, VSTM2A, C1GALT1, SUN3, HUS1, C7orf57, UPP1, PKD1L1-AS1, TMEM248, SBDS, GTF2IRD1P1, RABGEF1, LINC00525, LINC02902, LINC00174,
ASL, CRCP, RPA3, SNORA9, SNHG15, PURB, MYO1G, NACAD, SNORA5A, SNORA5C, SNORA5B, RAMP3, RNY5, SEPTIN7P2, ADCY1, IGFBP1, IGFBP3, NPC1L1, ZMIZ2, KCTD7, COA1, RNY4, LANCL2, TNS3, INTS4P2,
CD36, EGFR, SPDYE7P, SBDSP1, CCT6A3P, LOC100131257, SLC5A9, FASTKD4, CCM2, STAG3L4, PMS2P4, GREM1, SCG5, SLC5A8, ARHGAP11A, DISP2, PHGR1, CCDC9B, PAK6, ANKRD63, PAK6-AS1, PLCB2, RET, MIOS, TBL2,
MLXIPL, BCL7B, FKBP6, FZD9, SEMA3C, TRIM50, NSUN5, NFASC, EMC4, LPCAT4, NUTM1, GLCCI1, CDK13, NFX1, BAG1, SPINK4, ZNF680, AQP7, LOC641746, ZNF117, ZNF107, CHMP5, ERV3-1, ZNF273, DDC-AS1,
KNSTRN, IVD, CFAP46, PHTF2, TMEM60, BAHD1, CHST14, MRPL42P5, RPUSD2, BUB1B, THBS1, SRP14, SRP14-DT, EMC7, PGBD4, DNAJA1, TMCO5A, SMU1, VPS37D, METTL27, CLDN4, BICDL3P, ABHD11, CLDN3, TMEM270,
MAGI2-AS2, GJD2, ACTC1, TMCO5B, CYP4X1, NOP10, LOC441242, LINC02915, MIR3914-2, MIR3914-1, FIGNL1, TERB2, LINC01005, STAG3L3, NCF1B, GTF2IRD2P1, NSUN5P2, LOC541473, ZNF138, AGAP1, SUGT1P1, ANKRD18B, ZNF735, ZNF736, LIMK1,
AQP3, GTF2IRD1, LAT2, EIF4H, MIR590, VWC2, COXFA4, STIL, FGL2, STAG3L1, TRIM73, TRIM74, CASTOR2, TPST1, NCF1C, MAGI2-AS3, PMS2P9, KNL1, DNAJC17, RAD51-AS1, RMDN3, C15orf62, GCHFR, ZFYVE19, RAD51,
GPR176, ARHGEF39, RMRP, SIT1, CCDC107, TPM2, TLN1, CREB3, CA9, NPR2, MSMP, RGP1, GBA2, SPAG8, FAM221B, HINT2, TESK1, CD72, MIR4667, TMEM8B, OR13J1, SPAAR, HRCT1, CIMIP2B, OR2S2,
CHRM5, B4GALT1, NSUN5P1, ELN, PRSS3, STX1A, DNAJC30, MIR4284, BUD23, ANXA2P2, PTENP1, BAZ1B, RPL13AP17, KYAT3, PER3P1, DCAF12, PKD1L1, SLC12A6, ATP8B5P, ZNF727, SORD, LINC02694, RASGRP1, TSLIG3B, SLC28A2,
CCDC146, NOL6, OCM, STAG3L2, PMS2P5, RCC1L, GTF2IRD2B, CCDC32, MIR3942, RFC2, FSIP1, BMF, SPDYE5, PMS2P3, POM121C, DTX2P1-UPK3BP1-PMS2P11, SPRED1, ICA1, UBAP1, SPATA31F2P, DNAJB5, FANCG, ATOSB, PIGO, VCP,
STOML2, SPMIP6, MYORG, SPATA31G1, SPATA31F1, ELL3, CNTFR-AS1, CCL21, PIN4P1, PHF24, NUDT2, IL11RA, CCL19, CCL27, SERF2-C15ORF63, SERINC4, SERF2, HYPK, MIR1282, DUOX1, DUOXA2, DUOXA1, DUOX2, TRIM69, ZNF770,
KATNBL1, RNF216-IT1, SNORD121A, POM121, LOC145845, SPMIP7, APTX, GSAP, ZDHHC4, ZNF853, INTS15, CSNK1A1P1, ANP32AP1, MIR4510, GOLM2, SSC4D, YWHAG, ZPBP, APTR, ACTB, FSCN1, FBXL18, MIR589, SEMA3E, EIF3J-DT,
EIF3J, CTDSPL2, RPP25L, CCL26, SIGMAR1, UNC13B, KIF24, ENHO, DNAI1, FAM219A, GALT, CATSPER2P1, PDIA3, MFAP1, WDR76, GRID2IP, FAM220A, RAC1, KDELR2, ZNF92, TUBGCP4, ZSCAN29, MAPDA, LCMT2, GTF2I,
PMS2CL, EPB42, DDC, AIMP2, USP42, PAX5, RSBN1L, CCIN, GNE, SPATA6, CLIP2, RNF216, GTF2IRD2, NCF1, RECK, HIP1, COL28A1, DPH6, ANKRD31, HSPB1, MDH2, RHBDD2, MIR4651, SNORA14A, POR,
TMEM120A, WIPI2, STYXL1, MAP1A, ZP3, EIF2AK1, RNF216P1, RBAKDN, RBAK, RBAK-RBAKDN, AQR, ZNF12, PTPN12, CCL24, UBE2R2, MEIS2, TYW1B, SLC29A4, RNF38, TRABD2B, CLTA, PMS2, DAGLB, DCP2, EIF2AK4,
TP53BP1, DCTN3, ARID3C, TMEM215, TGM7, BRAT1, MIR4648, LFNG, AMZ1, FRMD5, CYTH3, RUSC2, CDIN1, COBL, MELK, TAF1L, AVEN, RADIL, PAPOLB, MIR4656, AP5Z1, HECW1, CFHR4, CHST12, TTYH3,
CNTFR, TGM5, TNRC18, IKZF1, NF1P2, MIR4475, MIR4540, UBAP2, PATL2, GRB10, PHF14, PPIP5K1, MMD2, GNA12, UMAD1, SPG11, GLIPR2, LRFN2, CKMT1B, FOXK1, ELFN1, MRM2, NUDT1, GALNT17, STK17A,
B2M, CACNA2D1, CALN1, INTS1, TFAMP1, PSMG3, PSMG3-AS1, MAFK, TMEM184A, SUGCT, SLC18A2, UNCX, NXPH1, MIR4655, LOC100287704, SNX8, COL6A5, MIR4763, MIRLET7A3, MIRLET7B, TZMP1, TOPORS, NDUFB6, ZNF890P, MICALL2,
ZFAND2A, CYP2W1, MIR339, ZNF733P, IQCE, ZNF815P, MIR4476, COX19, CARD11, FLJ44511, PDGFA, LOC729911, ZNF679, LOC442497, FOXL3-OT1, RIGI, GPR146, THSD7A, ACO1, FMN1, PRKAR1B, DNAAF5, MIRLET7BHG, EBLN3P, GRHPR,
GET4, SUN1, ADAP1, FAM20C, ZBTB5, TOMM5, EIF3B, SHF, GPER1, TRMT10B, EXOSC3, POLR1E
